ubiquitin conjugating enzyme complex
Schizosaccharomyces pombe, Gene Ontology annotations

Any complex that possesses ubiquitin conjugating enzyme activity.

Identifier: GO:0031371
Parent terms: is a intracellular protein-containing complex; is a transferase complex
Child terms with annotated genes: HULC complex (4)
Aspect: cellular component
Evidence codes: IBA biological aspect of ancestor

Genes annotated directly (1):
- mms2 (ubiquitin-conjugating enzyme Mms2): part of, IBA

Further genes annotated to more specific terms (4):
shf1, rhp6, brl1, brl2
